HUPRINE Y
Homo sapiens, Probes & Drugs

Targets (4):
- ACHE (acetylcholinesterase (Yt blood group)): biochemical pActivity 9.11; cellular pActivity 8.73
- BCHE (butyrylcholinesterase): biochemical pActivity 6.74
- NOS1 (nitric oxide synthase 1): biochemical pActivity 4.47
- TPR (translocated promoter region, nuclear basket protein): biochemical pActivity 5.3
